GO term: rhombomere 3 structural organization
Species: Bos taurus
Database: Gene Ontology annotations
Description: The process that contributes to creating the structural organization of rhombomere 3. This process pertains to the physical shaping of a rudimentary structure. Rhombomeres are transverse segments of the developing rhombencephalon. Rhombomeres are lineage restricted, express different genes from one another, and adopt different developmental fates. Rhombomeres are numbered in an anterior to posterior order.
Identifier: GO:0021659
Synonyms: rhombomere 3 structural organisation
Parent terms: is a rhombomere structural organization; part of rhombomere 3 morphogenesis
Aspect: biological process
Evidence codes: IEA electronic annotation

Genes annotated directly (1):
- EGR2 (early growth response 2): involved in, IEA
